# hereditary sensory and autonomic neuropathy type 6

Organism: Homo sapiens
Source: Alliance of Genome Resources disease annotations
Evidence codes: IAGP association of genotype and phenotype; IEA electronic annotation

A hereditary sensory and autonomic neuropathy characterized by neonatal hypotonia, respiratory and feeding difficulties, impaired psychomotor development, and autonomic abnormalities that has material basis in homozygous or compound heterozygous in the DST gene on chromosome 6p12.

Associated genes (1):
- DST (dystonin): implicated, IAGP | implicated via orthology, IEA based on Dst (Mmu)

Identifier: DOID:0070151
Synonyms: hereditary sensory and autonomic neuropathy, type VI; HSAN6; HSAN VI
Parent terms: is a hereditary sensory and autonomic neuropathy; is a autosomal recessive disease
